# endometrial cancer

Organism: Homo sapiens
Source: Harmonizome dataset GWASdb SNP-Disease Associations
Set type: disease
Association: gene-disease associations by manual GWAS curation
Measurement: genetic association by data aggregation from genome-wide association and other genetic association studies

A uterine cancer that is located_in tissues lining the uterus. (Human Disease Ontology, DOID_1380)

Genes (111):
- HNF1B (HNF1 homeobox B)
- LOC643623
- ADAM12 (ADAM metallopeptidase domain 12)
- CACNA2D3 (calcium voltage-gated channel auxiliary subunit alpha2delta 3)
- LINGO2 (leucine rich repeat and Ig domain containing 2)
- CPED1 (cadherin like and PC-esterase domain containing 1)
- TTC23 (tetratricopeptide repeat domain 23)
- NEDD4L (NEDD4 like E3 ubiquitin protein ligase)
- RNLS (renalase, FAD dependent amine oxidase)
- CNBD1 (cyclic nucleotide binding domain containing 1)
- PRLR (prolactin receptor)
- FGFR2 (fibroblast growth factor receptor 2)
- LRP1 (LDL receptor related protein 1)
- NRG3 (neuregulin 3)
- DSCAML1 (DS cell adhesion molecule like 1)
- LOC100287010 (uncharacterized LOC100287010)
- MAGI1 (membrane associated guanylate kinase, WW and PDZ domain containing 1)
- NDFIP1 (Nedd4 family interacting protein 1)
- XRN1 (5'-3' exoribonuclease 1)
- BBS12 (Bardet-Biedl syndrome 12)
- GSTO1 (glutathione S-transferase omega 1)
- ROBO2 (roundabout guidance receptor 2)
- TMPRSS4 (transmembrane serine protease 4)
- SH2D7 (SH2 domain containing 7)
- CETN4P (centrin 4, pseudogene)
- PCSK2 (proprotein convertase subtilisin/kexin type 2)
- SPPL2A (signal peptide peptidase like 2A)
- VWDE (von Willebrand factor D and EGF domains)
- CDYL2 (chromodomain Y like 2)
- PALLD (palladin, cytoskeletal associated protein)
- CTIF (cap binding complex dependent translation initiation factor)
- KCTD16 (potassium channel tetramerization domain containing 16)
- FOXN3 (forkhead box N3)
- CDHR3 (cadherin related family member 3)
- IFNAR2 (interferon alpha and beta receptor subunit 2)
- FYN (FYN proto-oncogene, Src family tyrosine kinase)
- CTNND2 (catenin delta 2)
- TTC12 (tetratricopeptide repeat domain 12)
- HEATR1 (HEAT repeat containing 1)
- RIC1 (RIC1 partner of RAB6A GEF complex)
- LINC01630 (long independently transcribed non-coding RNA 1630)
- GAS2 (growth arrest specific 2)
- CACNG2 (calcium voltage-gated channel auxiliary subunit gamma 2)
- PEX1 (peroxisomal biogenesis factor 1)
- GLRA3 (glycine receptor alpha 3)
- MAPK4 (mitogen-activated protein kinase 4)
- APBA2 (amyloid beta precursor protein binding family A member 2)
- USP10 (ubiquitin specific peptidase 10)
- KAT2B (lysine acetyltransferase 2B)
- LINC00189 (long independently transcribed non-coding RNA 189)
- DCC (DCC netrin 1 receptor)
- ABCC1 (ATP binding cassette subfamily C member 1 (ABCC1 blood group))
- FARP1 (FERM, ARH/RhoGEF and pleckstrin domain protein 1)
- CACNA1C (calcium voltage-gated channel subunit alpha1 C)
- OGFRL1 (opioid growth factor receptor like 1)
- FRMD8 (FERM domain containing 8)
- PCSK6 (proprotein convertase subtilisin/kexin type 6)
- IQSEC3 (IQ motif and Sec7 domain ArfGEF 3)
- ITPR2 (inositol 1,4,5-trisphosphate receptor type 2)
- MAN1B1 (mannosidase alpha class 1B member 1)
- LOC146513
- SHROOM3 (shroom family member 3)
- ZMYND15 (zinc finger MYND-type containing 15)
- TTYH1 (tweety family member 1)
- LOC100507195
- BTNL2 (butyrophilin like 2)
- ALKBH6 (alkB homolog 6, nucleotide demethylase)
- DOCK1 (dedicator of cytokinesis 1)
- CLIP3 (CAP-Gly domain containing linker protein 3)
- SRGAP1 (SLIT-ROBO Rho GTPase activating protein 1)
- SCARB1 (scavenger receptor class B member 1)
- PTPRO (protein tyrosine phosphatase receptor type O)
- PAQR5 (progestin and adipoQ receptor family member 5)
- GPA33 (glycoprotein A33)
- ADARB2 (adenosine deaminase RNA specific B2 (inactive))
- AIFM2 (AIF family member 2, ferroptosis suppressor)
- SP100 (SP100 nuclear body protein)
- GTSF1 (gametocyte specific factor 1)
- RNF168 (ring finger protein 168)
- FAM13A (family with sequence similarity 13 member A)
- DPH6 (diphthamine biosynthesis 6)
- FOXP1 (forkhead box P1)
- MRPL23 (mitochondrial ribosomal protein L23)
- ARHGEF10 (Rho guanine nucleotide exchange factor 10)
- PPA2 (inorganic pyrophosphatase 2)
- DLG2 (discs large MAGUK scaffold protein 2)
- PRKN (parkin RBR E3 ubiquitin protein ligase)
- GNAI1 (G protein subunit alpha i1)
- NUDT3 (nudix hydrolase 3)
- PITPNM3 (PITPNM family member 3)
- DOCK5 (dedicator of cytokinesis 5)
- CDH23 (cadherin related 23)
- DGKI (diacylglycerol kinase iota)
- TMEM222 (transmembrane protein 222)
- CEP128 (centrosomal protein 128)
- DAB1 (DAB adaptor protein 1)
- PKHD1 (PKHD1 ciliary IPT domain containing fibrocystin/polyductin)
- GABRB1 (gamma-aminobutyric acid type A receptor subunit beta1)
- AADACL3 (arylacetamide deacetylase like 3)
- ARID1A (AT-rich interaction domain 1A)
- INSC (INSC spindle orientation adaptor protein)
- LOXHD1 (lipoxygenase homology PLAT domains 1)
- MARCHF1 (membrane associated ring-CH-type finger 1)
- MTHFR (methylenetetrahydrofolate reductase)
- SLIT3 (slit guidance ligand 3)
- MROH2A (maestro heat like repeat family member 2A)
- RAI1 (retinoic acid induced 1)
- MTUS1 (microtubule associated scaffold protein 1)
- ADGRB3 (adhesion G protein-coupled receptor B3)
- SASH1 (SAM and SH3 domain containing 1)
- ONECUT2 (one cut homeobox 2)

Link: http://jjwanglab.org/gwasdb/gwasdb2/gwasdb2/go_trait/DOID:1380
